Set: NOP16
Species: Homo sapiens
Database: Harmonizome dataset Pathway Commons Protein-Protein Interactions
Description: NOP16 nucleolar protein. NOP16 is transcriptionally regulated by c-Myc (MYC; MIM 190080), upregulated in breast cancer, and overexpression is associated with poor patient survival (Butt et al., 2008).[supplied by OMIM, Jun 2009] (NCBI Entrez Gene Database, 51491)
Link: http://www.ncbi.nlm.nih.gov/gene/51491
Set type: interacting protein
Association: protein-protein associations from low-throughput or high-throughput protein-protein interaction data
Measurement: association by data aggregation

Genes (654):
HNF4A, MAPKAPK5, RPS3A, SRPRA, SLC1A3, CPSF1, EPB41L4A, DKC1, HPSE, HRAS, FXR1, EEF1D, RPL32, IPPK, NOL7, DHX9, DUS3L, MATR3, DRG1, MARCKS, GTF3C4, PABPN1, CAPRIN1, HADHA, SPACA9,
IMP3, NARS1, POLR2C, ARHGEF2, HEXIM1, FAM120A, TSR1, RPL26L1, DDX21, ZC3H15, HNRNPL, EIF3D, CCDC86, ZC3H4, PPP1CA, ASPH, MTREX, DDX27, XAB2, S100A10, POLR2A, RNMT, HSPA8, MRPL9, RPS12,
PIN4, TARDBP, PHF5A, MRPL15, NUDT21, KDM4D, PNPLA6, MRPS35, MAP2, PARN, LARS1, HNRNPDL, BUD23, H1-3, TRIM44, TRMT112, SNRPD1, MRPS7, PRPF3, DDX50, GEMIN5, SND1, MRM1, RPS11, NR4A1,
SSBP1, DHX15, MARS1, CPSF7, ZFP91, EWSR1, CHLSN, IGF2BP2, EEF1E1, AKAP1, HADHB, SLC27A2, C19orf53, DRAP1, SLC3A2, SRSF5, RPS3, CHD3, USP7, H1-2, CKAP4, IFRD2, G3BP2, ATAD3A, TRMT2A,
PTCD3, IFI16, RPS18, RPS15, DNAJC8, NPM1, DDX47, EHHADH, RPL36A, HNRNPC, MRPS34, RBM10, NOM1, IMPDH2, THRAP3, PUM3, RPL36, CSTF3, EEF1G, ZC3HAV1, ZC3H14, EIF2S2, HNRNPA0, UTP23, EIF3F,
RPLP1, PNO1, TRIM29, RBM15, MRPL16, GTF3C1, ACOT9, AIMP1, SNRPE, ELOF1, RPL27, RPL29, CDC42, H1-4, RABEPK, CCT2, PPP1R10, TSLIG3B, SYNE1, RTRAF, LARP1, RPL27A, GTF3C5, SLTM, RPL21,
TUBA4A, MSH2, RPL37, PRMT1, NUCLEOLIN, PATL1, NOP9, LSM3, CPSF2, CDC5L, CAVIN1, KIF2A, SF3B3, SF3B1, KLF3, ZNF787, TIA1, PKP3, POLB, FUBP1, MRPL11, EIF3H, NXF1, CNOT8, SRSF1,
NOP14, PCBP1, EIF2S3, ATP5F1A, CPSF6, PTRH2, RRP12, TJP1, SPC24, MPG, SRP14, PYCR3, FBL, MSL3, RPL7, U2SURP, SRSF7, DAZAP1, NOB1, POLR2I, RPS9, SRPRB, NOP53, DARS1, BMS1,
ACLY, RPS14, VCY, MRPL18, RBM42, RPS8, NOLC1, ARRB1, SDAD1, PDAP1, HNRNPUL2, RBM17, WDR6, HNRNPA1, SRSF9, ZNF326, AP2M1, MCM3, HNRNPAB, ASCC2, C1orf35, LAMA5, YWHAQ, DBR1, HNRNPU,
PRRC2C, FIP1L1, C1QBP, PCBP2, DEXI, NAT10, RASAL3, UBC, DPY30, RPL19, DAP3, POLR3C, SYNCRIP, RPL35, GPATCH4, TARS2, MICU2, U2AF2, MPHOSPH10, FMR1, MRPL12, HSD17B4, TOX4, NOC2L, HNRNPH3,
CALU, SRSF11, H1-0, CCT5, RPL23, HNRNPH2, UBD, RPL39L, IQGAP1, RPL4, AP2A1, FUBP3, ILF2, TRMT6, SREK1, DDX28, CYREN, MRPS26, RARS1, EPRS1, DHX16, SNRNP200, TOP1, TMA7, HNRNPK,
TRMT61A, EIF4H, RPS7, NCAPD3, DNAJC9, UBA52, MRPL41, RPL8, KCTD12, MRPS16, LYAR, SRSF6, HARS2, SNRNP70, PPP2R3B, SRPK1, CCNB3, RPL22, LIN7C, CSNK1A1, TFAM, LSG1, GRWD1, POLD1, EEF1B2,
GTF2I, MRPL48, POLR1C, MARK2, ZNF239, SERTAD1, PABPC4, DDX3X, STAU1, TMEM252, CCT8, RPL15, AIMP2, TFB2M, MAPKAPK3, RPS23, CCT3, FUS, SNRPB2, RPL23A, GCC1, PLK1, HACD3, QARS, DDX5,
SUPT16H, PRPF19, UTP3, LSM7, XRCC6, RPA1, RPS13, TIAL1, DECR1, DDX17, CDK2AP1, GNL3, RPL3, CIRBP, TMEM109, EIF4G1, AGBL1, INTS3, RPL17, RPL30, YBX3, MAGT1, H1-5, USP39, MRPS15,
KARS1, NCSTN, MRPS18B, COPS5, RPL18, ADARB2, MRPL40, POLDIP3, DIS3, PARP1, TERF1, EIF3K, PTBP3, PRPF4, ATP5PD, PSMD4, H1-10, HNF1A, PES1, MRPS9, CSDE1, HYCC2, USP10, MRPS27, PRPF6,
SNRPD2, RFC1, SF3B4, DDX6, LARP4B, POLR2E, KHDRBS1, YBX1, PRKRA, THBS1, GNL2, MRPS17, HSPA1B, STRAP, EXOSC6, ZFR, UBE2S, PLCD3, ANXA2, ZC3H11A, SF3B5, ASF1B, MSH3, TOE1, EIF1AY,
BYSL, CPT1A, CHCHD1, RPSA, RBM3, EBAG9, RBM19, DDX23, CCT4, EXOSC4, GTPBP4, AKAP8, RPS2, ATP5F1D, APP, SOX15, RPL38, PCLO, CCDC28A, H4C6, RPS27, LARP4, SEC31B, EFTUD2, ILF3,
RPS6, NOP56, PLRG1, TCP1, CTNND1, CELF1, MTDH, CCAR1, EPB41L1, SNRPA, WDR5, SNRPA1, GARIN6, MPO, SPANXN4, HNRNPH1, G3BP1, EIF3L, SNRPD3, DUX3, DDOST, PSPC1, LSM14A, LSM2, OTUD6B,
HNRNPF, RBMX, RSL1D1, RPS15A, API5, MRPS12, EIF3I, HNRNPA3, DDX18, FGFBP1, PRPF8, SNU13, UTP14A, RPL6, HNRNPM, CCNG1, BCLAF1, TUBB, IARS1, RPL5, EIF3C, SRSF3, MRPS23, CLIP4, RAD51AP1,
POLR1G, CTTN, KHSRP, RPS17, CDKN2AIP, UFL1, NARS2, NAA38, SGPL1, SRPK2, PUF60, HDLBP, RPL31, TECR, ESYT2, CNP, RPN1, LRRC59, SART3, MGME1, RPS19BP1, MRPS2, ASF1A, RPS25, ASCC3,
RBM14, RPS26, EMG1, PPARG, VRK1, MOGS, DDRGK1, RBM26, GLIPR2, EIF3B, ESYT1, RTCB, SUB1, RPS21, NOA1, DDX54, FOS, LSM6, MYBBP1A, KANSL2, AIFM1, DHCR24, GRSF1, ASXL1, LARP1B,
NSUN2, HP1BP3, ISG20L2, KPNA2, EIF3A, RPS10, ADARB1, TRIM28, RPL24, HNRNPA2B1, GTF3C2, MRPS28, SNRPC, ATP5PO, PRKDC, RBM27, ZCCHC3, CNBP, ANAPC15, MRPS31, SART1, KPNB1, TSLIG3A, ZRANB2, HMGB2,
DYNC1I1, SSB, EXOSC5, FASTKD2, NOPCHAP1, AURKA, XRN2, EIF3E, ME2, CAND1, ATP5PB, AHNAK, MRPS14, SRSF2, FCF1, RTCA, DDX1, CSNK2A2, DDX56, EPB41, AUH, MICU1, RBM39, PRPF31, SLC25A3,
HMGN3, TAF15, SFPQ, PABPC1, NELFE, RPL10, POP1, EIF3G, FGF12, XRCC5, PUS1, RFC5, RPL26, NAP1L1, CWF19L1, EIF3M, SRP19, POLR1A, CTCF, SRP9, RBBP4, CAVIN3, NOC4L, EIF2S1, GTPBP10,
RPS29, RPL7A, SF3B2, TBC1D22B, SLIRP, U2AF1, PRR15, ELAVL1, ALYREF, RRS1, TTLL7, NCBP3, EIF4B, ESF1, SSR4, POLR2H, CCT7, RPS4X, AP2B1, HSPA9, DDX55, CCT6A, PTBP1, RPS24, SERBP1,
FAR1, SLX9, RPLP2, POLRMT, ATP5F1C, NIPSNAP1, RPS28, TMEM214, DENND6B, H1-1, POLR2B, DNAJC13, C8orf33, ERH, LRPPRC, MTFMT, MCM5, HNRNPD, AMMECR1L, IGF2BP3, SPRR4, HNRNPR, TUFM, NONO, NOC3L,
SRSF4, SLAIN2, SPATS2L, BCAS2
